# C9orf72 frontotemporal dementia and/or amyotrophic lateral sclerosis

Organism: Xenopus laevis
Source: Alliance of Genome Resources disease annotations
Evidence codes: IEA electronic annotation

An amyotrophic lateral sclerosis that has material basis in mutation in the C9ORF72 gene on chromosome 9. It is characterized by adult onset of either frontotemporal dementia and/or amyotrophic lateral sclerosis.

Associated genes (2):
- c1h9orf72.L (chromosome 1 C9orf72 homolog L homeolog): implicated via orthology, IEA based on C9orf72 (Hsa)
- c1h9orf72p.S: implicated via orthology, IEA based on C9orf72 (Hsa)

Identifier: DOID:0060213
Synonyms: C9orf72-FTD/ALS; frontotemporal dementia and/or amyotrophic lateral sclerosis 1; FTDALS1
Parent terms: is a Frontotemporal Dementia and/or Amyotrophic Lateral Sclerosis
